Organism: Sus scrofa
Source: Gene Ontology annotations
Aspect: cellular component
Evidence codes: IBA biological aspect of ancestor; IEA electronic annotation

Genes annotated directly (5):
- AKAP5 (A-kinase anchoring protein 5): located in, IEA
- RAB11A (RAB11A, member RAS oncogene family): is active in, IBA; IEA
- STX12 (syntaxin 12): is active in, IBA
- VPS26B (VPS26 retromer complex component B): is active in, IEA
- ZDHHC2 (zinc finger DHHC-type palmitoyltransferase 2): is active in, IEA | located in, IEA

GO term: postsynaptic recycling endosome
A recycling endosome of the postsynapse. In postsynaptic terminals with dendritic spines, it is typically located at the base of a dendritic spine. It is involved in recycling of neurotransmitter receptors to the postsynaptic membrane. In some cases at least, this recycling is activated by postsynaptic signaling and so can play a role in long term potentiation.
Identifier: GO:0098837
Synonyms: postsynaptic recycling outpost
Parent terms: is a recycling endosome; is a postsynaptic endosome
